Organism: Bos taurus
Source: Gene Ontology annotations
Aspect: molecular function
Evidence codes: IEA electronic annotation; ISS sequence or structural similarity

Genes annotated directly (1):
- TGDS: enables, IEA; ISS

GO term: UDP-glucose 4,6-dehydratase activity
Catalysis of the reaction: UDP-D-glucose = H2O + UDP-4-dehydro-6-deoxy-D-glucose.
Identifier: GO:0050377
Parent terms: is a hydro-lyase activity
